Set: TNFRSF10B
Species: Homo sapiens
Database: Harmonizome dataset Pathway Commons Protein-Protein Interactions
Description: tumor necrosis factor receptor superfamily, member 10b. The protein encoded by this gene is a member of the TNF-receptor superfamily, and contains an intracellular death domain. This receptor can be activated by tumor necrosis factor-related apoptosis inducing ligand (TNFSF10/TRAIL/APO-2L), and transduces an apoptosis signal. Studies with FADD-deficient mice suggested that FADD, a death domain containing adaptor protein, is required for the apoptosis mediated by this protein. Two transcript variants encoding different isoforms and one non-coding transcript have been found for this gene. [provided by RefSeq, Mar 2009] (NCBI Entrez Gene Database, 8795)
Link: http://www.ncbi.nlm.nih.gov/gene/8795
Set type: interacting protein
Association: protein-protein associations from low-throughput or high-throughput protein-protein interaction data
Measurement: association by data aggregation

Genes (34):
- ARAP1 (ArfGAP with RhoGAP domain, ankyrin repeat and PH domain 1)
- ARHGDIA (Rho GDP dissociation inhibitor alpha)
- BID (BH3 interacting domain death agonist)
- CASP10 (caspase 10)
- CASP8 (caspase 8)
- CBL (Cbl proto-oncogene)
- CFLAR (CASP8 and FADD like apoptosis regulator)
- CHUK (component of inhibitor of nuclear factor kappa B kinase complex)
- CUL3 (cullin 3)
- EZR (ezrin)
- FADD (Fas associated via death domain)
- FAS (Fas cell surface death receptor)
- FASLG (Fas ligand)
- IKBKB (inhibitor of nuclear factor kappa B kinase subunit beta)
- IKBKG (inhibitor of nuclear factor kappa B kinase regulatory subunit gamma)
- ITCH (itchy E3 ubiquitin protein ligase)
- MADD (MAP kinase activating death domain)
- MAP3K1 (mitogen-activated protein kinase kinase kinase 1)
- MAPK8 (mitogen-activated protein kinase 8)
- MSN (moesin)
- OTUD7B (OTU deubiquitinase 7B)
- RHOA (ras homolog family member A)
- RIPK1 (receptor interacting serine/threonine kinase 1)
- SMPD1 (sphingomyelin phosphodiesterase 1)
- SQSTM1 (sequestosome 1)
- TIMM50 (translocase of inner mitochondrial membrane 50)
- TNFAIP3 (TNF alpha induced protein 3)
- TNFRSF10A (TNF receptor superfamily member 10a)
- TNFRSF10D (TNF receptor superfamily member 10d)
- TNFRSF1A (TNF receptor superfamily member 1A)
- TNFSF10 (TNF superfamily member 10)
- TRADD (TNFRSF1A associated via death domain)
- TRAF2 (TNF receptor associated factor 2)
- UBC (ubiquitin C)
